Organism: Drosophila melanogaster
Source: Gene Ontology annotations
Aspect: biological process
Evidence codes: IMP mutant phenotype

Genes annotated directly (1):
- drpr (draper): involved in, IMP PMID:24412417

GO term: positive regulation of phagocytosis, engulfment
Any process that activates or increases the frequency, rate or extent of the internalization of bacteria, immune complexes and other particulate matter or of an apoptotic cell by phagocytosis.
Identifier: GO:0060100
Parent terms: is a positive regulation of phagocytosis; is a regulation of phagocytosis, engulfment; is a positive regulation of membrane invagination
Regulates: positively regulates phagocytosis, engulfment
